Compound: MK-0952
Species: Homo sapiens
Database: Probes & Drugs

Targets (4):
- PDE4A (phosphodiesterase 4A): biochemical pActivity 9.28
- PDE4B (phosphodiesterase 4B): biochemical pActivity 9.28
- PDE4C (phosphodiesterase 4C): biochemical pActivity 7.74
- PDE4D (phosphodiesterase 4D): biochemical pActivity 7.74
